# Psoralen

Organism: Homo sapiens
Source: DSigDB
Evidence: ChEMBL activity

Targets (5):
- CYP2C19 (cytochrome P450 family 2 subfamily C member 19): Potency 3981.1 nM
- CYP2C9 (cytochrome P450 family 2 subfamily C member 9): Potency 7943.3 nM
- CYP2D6 (cytochrome P450 family 2 subfamily D member 6 (gene/pseudogene)): Potency 1995.3 nM
- CYP3A4 (cytochrome P450 family 3 subfamily A member 4): Potency 31622.8 nM
- HSD17B10 (hydroxysteroid 17-beta dehydrogenase 10): Potency 31622.8 nM
